GO term: endonucleolytic cleavage in ITS1 to separate SSU-rRNA from 5.8S rRNA and LSU-rRNA from tricistronic rRNA transcript (SSU-rRNA, 5.8S rRNA, LSU-rRNA)
Species: Candida parapsilosis CDC317
Database: Gene Ontology annotations
Description: Endonucleolytic cleavage between the SSU-rRNA and the 5.8S rRNA of an rRNA molecule originally produced as a tricistronic rRNA transcript that contained the Small SubUnit (SSU) rRNA, the 5.8S rRNA, and the Large SubUnit (LSU) rRNA, in that order, from 5' to 3' along the primary transcript.
Identifier: GO:0000447
Parent terms: is a endonucleolytic cleavage of tricistronic rRNA transcript (SSU-rRNA, 5.8S rRNA, LSU-rRNA); part of maturation of SSU-rRNA from tricistronic rRNA transcript (SSU-rRNA, 5.8S rRNA, LSU-rRNA); part of maturation of 5.8S rRNA from tricistronic rRNA transcript (SSU-rRNA, 5.8S rRNA, LSU-rRNA)
Aspect: biological process
Evidence codes: IEA electronic annotation

Genes annotated directly (3):
- RPP1 (RNA-binding RNA processing protein): acts upstream of or within, IEA
- CPAR2_802420 (ribonuclease P/MRP protein subunit): acts upstream of or within, IEA
- CPAR2_103500 (RNA-binding protein): acts upstream of or within, IEA
